climbing fiber
Mus musculus, Gene Ontology annotations

The axon of inferior olive neuron that projects to the cerebellar cortex, largely via the inferior cerebellar peduncle. They range in diameter from 1-3 um and are myelinated until they enter the granule cell layer. They give off collaterals to the deep cerebellar nuclei. They synapse extensively with the dendrites of Purkinje cells in the molecular layer, where each fiber branches repeatedly to climb along the Purkinje cell dendritic tree. Each Purkinje cell is innervated by only a single climbing fiber.

Identifier: GO:0044301
Synonyms: climbing fibre
Parent terms: is a axon
Aspect: cellular component
Evidence codes: IDA direct assay

Genes annotated directly (2):
- Dab2ip (disabled 2 interacting protein): located in, IDA PMID:23326475
- C1ql1 (complement component 1, q subcomponent-like 1): located in, IDA (part of cerebellum molecular layer) PMID:25611509
